# HAP3 (Hap3p)

Organism: Saccharomyces cerevisiae
Source: TFLink, small- and large-scale evidence

Targets (253):
FOL2, DIE2, VAM10, SFH5, KTR6, DOG1, CTF19, SWI1, RIF1, OSH7, PEX32, ICT1, RAD51, YRF1-5, ATG9, LHS1, ATP1, ASN2, ASN1, KGD1, COX5A, COR1, OLA1, VPS33, ALY2,
RAD28, SCC2, UBC6, FRE2, CDC21, ERG9, RRN7, YHB1, ATP7, YNG1, ROY1, YAP1, SDH3, MBB1, STB6, PIN4, MNN9, TMT1, CCC1, IDP3, FAR10, PUS4, SRP101, ECM32, NUP42,
PRP3, CUP1-2, ARG4, COX13, SER1, CSL4, HIS7, POP7, ITC1, HSP104, GPX2, INH1, DEF1, TSA2, TEN1, SPL2, ADH7, ARP6, ATP5, AGE1, PCL1, SED5, PET9, INN1, ATP20,
AGP1, UBC11, OYE2, HEM3, DSD1, RRP6, ATG12, PLP1, SPO21, DML1, PCL10, SWI5, SGE1, DLD1, GVP36, YIP3, MDV1, COG5, SDL1, RKM1, ECM15, ALD3, TRE2, MDL2, MTH1,
ERG8, ISD11, GRX4, CUP1-1, ATP3, KAR5, FRQ1, FRE6, GLN3, ESF2, PDR17, FEN2, CFD1, FET3, ERV29, RAD23, DIT2, MRX10, BNA3, PUT3, PTP1, SOK2, KGD2, OAC1, DHR2,
CYT1, MET14, CPR2, SOD2, MNN10, GTR2, HGH1, CDC31, RPM2, KXD1, ATP2, RBG1, SWM2, GUT2, DLT1, EAF6, REC114, COX23, MSC3, PAC1, REH1, YEF1, GDH3, COX9, UFO1,
SOR1, MATALPHA2, VPS3, ROG3, IME4, PHO5, BFR2, SDH2, GDH1, VTC1, NDE1, EFB1, VTC3, MIX14, UBP8, IDS2, ABZ2, COX12, VPS74, HEM1, IDP1, AIM25, GLT1, COX8, CKB2,
RIX7, PAN2, SOL4, CHS2, SKI6, YRF1-1, NFU1, TYW1, BNA2, HSP12, ATP14, ARH1, NET1, QCR9, GCN1, CYC1, IRC24, ALD4, GRX7, CYB2, PES4, SLP1, COX7, SMF2, NUP82,
CIT1, JEN1, RPC82, UBI4, QCR2, LAA1, WSC3, LEU2, AAT1, SIT1, RIP1, AEP1, RAD53, TIM50, PUP3, SCS22, ERG26, COX6, QCR7, YRF1-6, ATP17, SRY1, UGA3, YCK1, BAT2,
ISA1, YBP1, UPS2, MIR1, ATP15, NDI1, SPS2, PHO12, ADE16, MDM31, GMC1, SEG2, TSR1, QCR10, PHM6, NBA1, ORM2, RPL36A, IST3, ALG7, COX4, ALT1, CBP3, RPA34, TPO1,
WHI2, EGD2, SDH1
